# Lymphoma T-cell

Organism: Homo sapiens
Source: miEAA, MNDR precursor

microRNAs (1):
- hsa-mir-125b-1
